Organism: Homo sapiens
Source: Enrichr library ARCHS4 Kinases Coexp
Set type: genes whose expression correlates most with the named gene across public RNA-seq samples
Resource: http://amp.pharm.mssm.edu/archs4

Genes (299):
MYT1L, FIBIN, MAP2, KIF3C, TENM4, DPP6, KCNH7, H3-3A, USP11, MAGED4B, TRIM67, SLITRK1, PAK5, NICOL1, FXYD6, ANK2, SYBU, SBK1, BCAN, XKR6, DRAXIN, PLPPR2, CDK5R1, SEPTIN3, PTPRO,
CXADR, GABRA3, DPYSL2, TSPYL3, HDAC2, KIDINS220, DISP3, POU3F2, KIFAP3, EFR3B, TRO, LRRTM2, ASTN1, CACNA1E, SRPK2P1, LRRC49, PCDHB2, HNRNPDL, JPT1, KMT2E, CCDC88A, RBFOX2, FBXO21, SCRG1, GDPD1,
TMEM35A, RND2, NGRN, TUBB3, SCN3B, PHACTR3, APBB2, MAPT, AKAP6, MAGED4, MYEF2, DNAAF4, PCDHB10, CRMP1, HSD17B7P2, GPR173, PGAP1, PCBP4, SCD5, ZNF397, ISLR2, JAKMIP2, CDH12P2, CADM1, MAP1B,
SRGAP3, SOX11, TRIM9, PPP2R2B, VN1R42P, CTNND2, STMN2, KALRN, DNER, RCN2, NREP, BRINP2, SLC46A1, ZCCHC12, B3GAT1, INA, SLITRK2, GALNT9, NTM, MPPED2, NDRG4, GPC2, LY6H, CD200, APBB1,
PIK3R3, GABBR2, PSD2, GPM6A, KIF21A, EPHA3, TCAF1, MACROH2A2, DPYSL3, MLLT11, FZD3, TTYH1, RFX3, BEX1, CORO2B, TSPAN3, NKAIN4, LRRTM4, C14orf132, ADCYAP1R1, NLGN3, RFX4, KIAA1549, FEZ1, MATCAP1,
RTN1, MAP6, TMEM178B, PTPRD, ADGRG1, CSRNP3, APLP1, RUFY2, LSAMP, KLC1, RO60, GET1, MAGED1, HSDL1, SRSF12, TUBA1A, SVOP, KCNN3, DCLK2, NDN, APBA2, DTNA, SLIT1, GSTA4, GDAP1L1,
NCAN, FABP7, DYNC1I2, PNMA1, APC, CDH2, MN1, DPYSL4, SETBP1, PMP2, CCSER1, TERF2IP, MVB12B, PJA1, ST8SIA2, LINGO1, ATCAY, NSG2, FAM181B, PAFAH1B3, ELAVL3, RP3-403A15.5, BTBD17, SSBP2, DCC,
RP11-384C12.1, KCNK10, GABRB3, CLIP3, UCHL1, ATP1B2, FAXC, GNG3, ELAVL4, CACFD1, CNTFR, MPP3, VANGL2, DCLK1, CKB, ATL1, DLL3, NPAS3, CTNNA2, NCBP2, RP11-17M15.2, DISP2, BEX4, STMN1, TTC3,
FNBP1L, DNAJC18, BICD1, NOL4L, OAZ2, POU3F3, CDO1, TBR1, APC2, RUFY3, GPM6B, PCDHGB4, TCEAL7, ABI2, DENND6B, MSANTD3-TMEFF1, MARCKSL1, BMERB1, SCN3A, SORCS3, AUTS2, ATAT1, GRM3, ADGRB3, ILDR2,
NTRK3, RGMA, ABAT, NTRK2, DHRS7B, AFF2, KIAA0408, TUBB2A, CADM2, ARHGEF7, TUB, STMN4, SNCAIP, CDH4, LYPD1, ADGRV1, ARK2C, KIF1B, TRIM26BP, TTC9B, MIR9-1HG, PAK3, CHD7, MYO16, KAZN,
KIF5C, YWHAQ, STOX2, CEP41, MTCH2, ZNF300, RP5-1052M9.1, PHYHIPL, ID4, PNMA8A, ENO2, PKIA, SRGAP1, NCAM1, LRRN3, REEP1, VPS28, KIF21B, ZNF821, GAP43, ZFHX2, NOVA1, C18orf32, FSD1L, MYT1,
ST8SIA1, SHISA7, ADGRL3, RTN3, SYT11, WSB1, PYGO1, CARMIL3, SEZ6L, ANK3, IFT81, CASTOR3P, NDFIP1, CHST1, CELF3, DPYSL5, NFASC, TMEM178A, AC068724.1, GNG2, POU2F2, TAGLN3, KLHL9, RIMKLB

Gene list: EPHB1 human kinase ARCHS4 coexpression
